# lisuride

Organism: Homo sapiens
Source: Harmonizome dataset Guide to Pharmacology Chemical Ligands of Receptors
Set type: ligand (chemical)
Association: receptor-ligand (chemical) associations by expert curation
Measurement: association by literature curation

Genes (17):
ADRA1A ADRA2A ADRA2B ADRA2C DRD1 DRD2 DRD3 DRD4 DRD5 HTR1A HTR1B HTR1D HTR2A HTR2B HTR2C HTR6 HTR7

Link: http://www.guidetopharmacology.org/GRAC/LigandDisplayForward?ligandId=43
